# FAM86B2

Organism: Homo sapiens
Source: Harmonizome dataset Pathway Commons Protein-Protein Interactions
Set type: interacting protein
Association: protein-protein associations from low-throughput or high-throughput protein-protein interaction data
Measurement: association by data aggregation

family with sequence similarity 86, member B2.  (NCBI Entrez Gene Database, 653333)

Genes (16):
UBB, CCT2, TUBB2A, CCT7, EEF2KMT, CCT4, UBC, TUBB4A, CCT6B, CCT3, CCT8, TUBB3, CCT5, TUBB6, CCT6A, TCP1

Link: http://www.ncbi.nlm.nih.gov/gene/653333
